Organism: Homo sapiens
Source: Probes & Drugs

Targets (6):
- F10 (coagulation factor X): biochemical pActivity 4.47
- F2 (coagulation factor II, thrombin): biochemical pActivity 4.05
- PLAT (plasminogen activator, tissue type): biochemical pActivity 4.8
- PLAU (plasminogen activator, urokinase): biochemical pActivity 6.26
- PLG (plasminogen): biochemical pActivity 5.66
- PRSS1 (serine protease 1): biochemical pActivity 4.92

Compound: CRA_10972
